Organism: Mus musculus
Source: Mouse Genome Informatics, Mammalian Phenotype annotations of single-gene genotypes

Genes whose perturbation gives this phenotype (1):
- Otx2 (orthodenticle homeobox 2): Otx2<tm1Sia>/Otx2<+> PMID:7590242

Phenotype: absent orbitosphenoid bone
missing the bone that is situated in the orbit on either side of the presphenoid; it generally forms a part of the sphenoid in the adult, and may be independent in the young
Identifier: MP:0030102
Synonyms: absence of the lesser wing of the sphenoid bone; absence of the small wing of the sphenoid bone; missing orbitosphenoid bone
Parent terms: is a abnormal orbitosphenoid bone morphology
